Organism: Homo sapiens
Source: Harmonizome dataset DISEASES Text-mining Gene-Disease Association Evidence Scores
Set type: disease
Association: gene-disease associations from automated text-mining of biomedical literature
Measurement: association by text-mining

Genes (76):
PRNP, PRND, HSPA13, CELF6, STMN2, PLCXD3, MSMB, HECTD2, ZBTB38, ERC1, ACTR10, RPSA, SSBP1, LARS1, MAFF, MTMR7, RASA2, SCRG1, CPNE8, MRC2, ARIH1, CHST8, RARB, C8A, MT-ATP8,
TXNDC9, FYN, AQP1, SCN2A, KLHL27, LARGE1, ENO2, PLS1, SP8, EIF2AK2, CERT1, STX1B, PRAC1, SYP, SP9, YWHAG, NBPF10, GFAP, AHSP, NPAS2, C21orf91, SERPINA3, CLDN11, MRC1, PLCB1,
PNMA2, SNAP25, YWHAB, CA10, HES4, TST, IGHV3-30, PLP1, NCF4, TSPO, CXCL13, HSPA8, RAB3A, MCM8, HYOU1, INVS, MX2, YWHAE, APOC1, CTSC, PVALB, SNAP23, SLC17A7, S100B, CSN3,
SP7

Set: variant creutzfeldt-jakob disease
